# PSN1

Organism: Homo sapiens
Source: Harmonizome dataset COSMIC Cell Line Gene Mutation Profiles
Set type: cell line
Association: gene-cell line associations by mutation of gene in cell line
Measurement: gene mutation by data aggregation

Human pancreatic adenocarcinoma cell line. (BRENDA Tissue and Enzyme Source Ontology, BTO_0005179)

Genes (393):
AAK1, ABI1, ACADS, ACSM2B, ACY1, ADAM11, ADAM21, ADAMTS12, ADAMTS19, ADAMTS9, ADCY6, ADGRL2, ADRB2, AK7, ALDH7A1, ALG3, ALPG, ALPP, AMER2, ANGPTL6, ANKRD11, ANKRD13D, ANKRD36C, APC, APOB,
APOBEC3F, APOH, AQP8, ARHGAP30, ARHGAP39, ARHGEF7, ARMC8, ARMCX3, ARNT, ASGR1, ATMIN, ATP1A1, ATP2B4, ATP8B3, BAHCC1, BCLAF1, BICDL2, BICRAL, BRD10, BRD3, C4BPA, CALHM3, CASP8, CCDC144A, CCDC90B,
CCDC91, CCN2, CDC25B, CDH24, CDSN, CENPO, CEP290, CEP68, CFAP251, CFB, CHD7, CHFR, CHST8, CNNM2, CNOT12, COG1, COL11A1, COL18A1, COL6A5, CPT1C, CRACD, CRB2, CRELD1, CRYBG1, CTAGE1,
CTSV, CUEDC2, CWF19L2, CYLC1, CYP4X1, CYTH4, DDX46, DENND1A, DENND3, DHX58, DHX9, DISP1, DLG2, DNAH14, DNAJC13, DNAJC16, DNAJC5G, DOCK6, DSCAM, DSE, DSN1, DTWD1, EFCAB6, EIF3H, ELFN1,
ELOA3P, ENTPD8, EP300, EPC2, EPX, ERCC6, ERMAP, ERN2, EVC, EVPL, EYA4, F12, FAM120A, FAM170A, FAM219B, FAM234A, FAM86B1, FASN, FASTKD1, FAT2, FBRS, FCAR, FCER1A, FECH, FES,
FGF2, FGFR2, FLG, FREM3, FSD1, FTH1P19, GARRE1, GBE1, GBF1, GLI4, GPCPD1, GPLD1, GRAMD1C, GRHL1, GRK4, HAUS8, HEPHL1, HERC1, HLA-C, HLX, HM13, HRC, HSP90AA1, HTR7, HYDIN,
IGSF5, IGSF9B, IL7R, INCENP, ITPKB, ITPRIPL2, JAM3, KARS1, KCNA2, KCNA4, KCNB1, KCNJ4, KHDRBS2, KIAA1671, KIF21B, KLF17, KMT2E, KRABD5, KRAS, KRT17P1, KRT7, KRTAP10-6, LAMA1, LAMA5, LANCL2,
LILRA6, LMBRD2, LMCD1, LONRF3, LPO, LRIG2, LRP1B, LRP5, LRRC49, LRRC8A, MAEL, MAST2, MAST4, MCM3AP, MECOM, MED6, METTL15, METTL22, MGAT1, MGAT5, MICAL2, MIS18A, MMP1, MMP8, MROH1,
MTMR12, MTUS2, MUC16, MYH6, MYO18A, MYO1F, MYO7A, NAAA, NAP1L1, NDUFA10, NFASC, NFIA, NGRN, NIPAL1, NIPAL4, NIPBL, NOL12, NOTCH1, NOTCH2, NRL, NRXN1, NSD2, NUP214, NUTM2B, OLFM3,
OR10P1, OR13J1, OR14K1, OR1J4, OR4M2, OR51T1, OR6C6, OR6C75, OR6K3, P3H2, PABPC1L, PALD1, PALMD, PALS2, PAPLN, PARD3B, PCNT, PDE4DIP, PDE9A, PDZRN4, PEX2, PHKB, PIDD1, PIEZO1, PLA2G12B,
PLAG1, PLCB1, PLEKHM1, PLEKHN1, PLXNA2, PLXNB2, PLXNC1, POLRMT, POPDC2, POTEH, PPDPF, PREX1, PRKN, PRR14, PRX, PSG4, PTPN13, PTPN22, PTPRB, PTPRJ, PTPRO, PURB, PXN, RAB34, RABL6,
RAD23B, RAD51AP2, REEP5, RMDN2, ROBO1, RP1L1, RPL3L, RPS3, RPS6KA6, SACK1A, SALL2, SCN10A, SDCCAG8, SEC16B, SF3B3, SHISAL1, SHROOM1, SIRT2, SLC10A6, SLC12A2, SLC17A7, SLC1A3, SLC22A14, SLC25A39, SLC2A11,
SLC34A2, SLC35G5, SLC49A4, SLIT1, SLITRK4, SMC1B, SMPD3, SMYD5, SNAP29, SNX19, SORCS2, SPATA6, SPDEF, SPOCK3, SPTB, SPTBN2, SPTBN5, SRCIN1, STAB2, STIM2, STT3B, SUPT5H, SURF1, SUSD1, SYN3,
SYNE1, SYNJ2BP, SYT16, TACR1, TAS2R14, TBC1D8, TG, TGM1, THEMIS, TIMP4, TLNRD1, TMC5, TMEM63C, TNIP3, TNN, TOX4, TP53, TPCN2, TPO, TRIB1, TSC22D4, TSNARE1, TTC3, TTLL10, TUBA3E,
TUBG2, TXNRD2, UBALD2, UBR5, UCKL1, UGGT1, ULK4, UNC45B, URB2, USP10, USP36, VCX3A, VPS13C, VRK3, VWA5B2, WASH4P, WDFY3, WDR25, WDR31, WDR36, WDR72, WIZ, WNT5A, ZBTB7A, ZC3H6,
ZNF14, ZNF211, ZNF212, ZNF26, ZNF319, ZNF423, ZNF429, ZNF544, ZNF569, ZNF585A, ZNF606, ZNF608, ZNF66, ZNF75A, ZNF773, ZNF782, ZNF799, ZNF835
